mmu-miR-697
Mus musculus, DIANA-TarBase v9

Targets supported by HITS-CLIP (5):
- Bsg (basigin)
- M6pr (mannose-6-phosphate receptor, cation dependent)
- Snrnp70 (small nuclear ribonucleoprotein 70 (U1))
- Pacs2 (phosphofurin acidic cluster sorting protein 2)
- AU040320 (expressed sequence AU040320)
